Organism: Homo sapiens
Source: miEAA, miRBase Seed family mature

microRNAs (1):
hsa-miR-4645-3p

microRNA set: GACAGUA
